mitotic cytokinesis
Xenopus tropicalis, Gene Ontology annotations

A cell cycle process that results in the division of the cytoplasm of a cell after mitosis, resulting in the separation of the original cell into two daughter cells.

Identifier: GO:0000281
Synonyms: cytokinesis after mitosis
Parent terms: is a cytoskeleton-dependent cytokinesis; is a mitotic cell cycle process
Child terms with annotated genes: mitotic cytokinetic process (9)
Aspect: biological process
Evidence codes: IBA biological aspect of ancestor; IEA electronic annotation; ISS sequence or structural similarity

Genes annotated directly (5):
- chmp4b (charged multivesicular body protein 4B): acts upstream of or within, ISS
- snx33 (sorting nexin 33): acts upstream of or within, ISS
- cep55 (centrosomal protein 55kDa): acts upstream of or within, IEA | involved in, IBA
- spast (spastin): acts upstream of or within, ISS
- nusap1 (nucleolar and spindle associated protein 1): acts upstream of or within, IEA | involved in, IBA

Genes annotated directly: acts upstream of or within, IEA (5):
- cit (citron rho-interacting serine/threonine kinase)
- lzts2 (leucine zipper, putative tumor suppressor 2)
- map9 (microtubule associated protein 9)
- snx9 (sorting nexin 9)
- zfyve26 (zinc finger FYVE-type containing 26)

Genes annotated directly: involved in, IBA (17):
birc5l, LOC100493774, jtb, incenp, rock2, anln, birc5, efhc1, rhoc, racgap1, ect2, pdcd6ip, myh7b, rtkn, rock1, unc119, racgap1.2

Further genes annotated to more specific terms (9):
mtmr3 plk1 mtmr4 iqgap1 iqgap2 iqgap3 aurkb mitd1 cntrob
